Disease: Carpenter syndrome
Species: Drosophila melanogaster
Database: Alliance of Genome Resources disease annotations
Description: An acrocephalosyndactylia characterized by craniosynostosis, acrocephaly, obesity, syndactyly and polydactyly.
Identifier: DOID:0060234
Synonyms: ACPS 2; ACPS II; acrocephalopolysyndactyly type 2; acrocephalopolysyndactyly type II
Parent terms: is a acrocephalosyndactylia; is a syndrome
Child terms with annotated genes: Carpenter syndrome 1 (1); Carpenter syndrome 2 (1)
Evidence codes: IEA electronic annotation

Associated genes (1):
- Megf8 (Multiple EGF like domains 8): implicated via orthology, IEA based on Megf8 (Mmu), megf8 (Dre)

Further genes annotated to more specific terms (1):
- Rab23 (Rab23)
